signal recognition particle receptor complex
Xenopus laevis, Gene Ontology annotations

A transmembrane heterodimeric protein located in the membrane of the rough endoplasmic reticulum. Both subunits contain GTPase domains with which signal recognition particle interacts. In the presence of GTP and SRP receptor, SRP is released from the ribosome-nascent chain complex.

Identifier: GO:0005785
Synonyms: SR complex
Parent terms: is a membrane protein complex; is a endoplasmic reticulum protein-containing complex; part of rough endoplasmic reticulum membrane
Aspect: cellular component
Evidence codes: IEA electronic annotation

Genes annotated directly (1):
- srpra.L (SRP receptor subunit alpha L homeolog): part of, IEA
